Organism: Rattus norvegicus
Source: Alliance of Genome Resources disease annotations
Evidence codes: IEA electronic annotation

Associated genes (1):
- Megf8 (multiple EGF-like-domains 8): implicated via orthology, IEA based on MEGF8 (Hsa)

Disease: Carpenter syndrome 2
A Carpenter syndrome characterized by multisuture craniosynostosis and polysyndactyly of the hands and feet, in association with abnormal left-right patterning and other features, most commonly obesity, umbilical hernia, cryptorchidism, and congenital heart disease that has material basis in homozygous or compound heterozygous mutation in the MEGF8 gene on chromosome 19q13.
Identifier: DOID:0061099
Synonyms: CRPT2; MEGF8-RELATED CARPENTER SYNDROME
Parent terms: is a autosomal recessive disease; is a Carpenter syndrome
